ammonium transmembrane transporter activity
Homo sapiens, miEAA, miRPathDB GO Molecular function mature

microRNAs (6):
hsa-miR-329-3p hsa-miR-362-3p hsa-miR-3941 hsa-miR-4789-3p hsa-miR-603 hsa-miR-9-5p
